amelogenesis imperfecta
Homo sapiens, Harmonizome dataset DISEASES Curated Gene-Disease Association Evidence Scores

A dental enamel hypoplasia characterized by abnormal enamel formation. (Human Disease Ontology, DOID_2187)

Set type: disease
Association: gene-disease associations by integrating evidence from manual literature curation
Measurement: association by literature curation

Genes (12):
- AMELX (amelogenin X-linked)
- CNNM4 (cyclin and CBS domain divalent metal cation transport mediator 4)
- DLX3 (distal-less homeobox 3)
- ENAM (enamelin)
- FAM20A (FAM20A golgi associated secretory pathway pseudokinase)
- KLK4 (kallikrein related peptidase 4)
- MMP20 (matrix metallopeptidase 20)
- ODAPH (odontogenesis associated phosphoprotein)
- ROGDI (rogdi atypical leucine zipper)
- SACK1H (scaffolding CK1 anchoring protein H)
- SLC24A4 (solute carrier family 24 member 4)
- STIM1 (stromal interaction molecule 1)
